Neurodevelopmental Disorders
Homo sapiens, Enrichr library GeDiPNet 2023

Set type: genes associated with a disease
Resource: http://gedipnet.bicnirrh.res.in/

Genes (101):
- ADCY5 (adenylate cyclase 5)
- ADNP (activity dependent neuroprotector homeobox)
- ALG13 (ALG13 UDP-N-acetylglucosaminyltransferase subunit)
- ANK2 (ankyrin 2)
- ANKRD11 (ankyrin repeat domain 11)
- ARID1B (AT-rich interaction domain 1B)
- ASH1L (ASH1 like histone lysine methyltransferase)
- ASXL3 (ASXL transcriptional regulator 3)
- BRPF1 (bromodomain and PHD finger containing 1)
- BRSK2 (BR serine/threonine kinase 2)
- CACNA2D3 (calcium voltage-gated channel auxiliary subunit alpha2delta 3)
- CASK (calcium/calmodulin dependent serine protein kinase)
- CDC42BPB (CDC42 binding protein kinase beta)
- CDKL5 (cyclin dependent kinase like 5)
- CERT1 (ceramide transporter 1)
- CHD2 (chromodomain helicase DNA binding protein 2)
- CSNK2A1 (casein kinase 2 alpha 1)
- CTCF (CCCTC-binding factor)
- CTNNB1 (catenin beta 1)
- CUL3 (cullin 3)
- DDX3X (DEAD-box helicase 3 X-linked)
- DHX30 (DExH-box helicase 30)
- DLG4 (discs large MAGUK scaffold protein 4)
- DLGAP1 (DLG associated protein 1)
- DNM1 (dynamin 1)
- DOCK8 (dedicator of cytokinesis 8)
- DSCAM (DS cell adhesion molecule)
- DYRK1A (dual specificity tyrosine phosphorylation regulated kinase 1A)
- EBF3 (EBF transcription factor 3)
- EEF1A2 (eukaryotic translation elongation factor 1 alpha 2)
- FOXG1 (forkhead box G1)
- FOXP1 (forkhead box P1)
- GABRB2 (gamma-aminobutyric acid type A receptor subunit beta2)
- GABRB3 (gamma-aminobutyric acid type A receptor subunit beta3)
- GIGYF2 (GRB10 interacting GYF protein 2)
- GNAO1 (G protein subunit alpha o1)
- GRIN2B (glutamate ionotropic receptor NMDA type subunit 2B)
- HIVEP3 (HIVEP zinc finger 3)
- HNRNPU (heterogeneous nuclear ribonucleoprotein U)
- ILF2 (interleukin enhancer binding factor 2)
- IQSEC2 (IQ motif and Sec7 domain ArfGEF 2)
- ITPR1 (inositol 1,4,5-trisphosphate receptor type 1)
- KATNAL2 (katanin catalytic subunit A1 like 2)
- KCNH1 (potassium voltage-gated channel subfamily H member 1)
- KCNQ2 (potassium voltage-gated channel subfamily Q member 2)
- KMT2A (lysine methyltransferase 2A)
- KMT2C (lysine methyltransferase 2C)
- KMT2E (lysine methyltransferase 2E (inactive))
- KMT5B (lysine methyltransferase 5B)
- LMX1B (LIM homeobox transcription factor 1 beta)
- MECP2 (methyl-CpG binding protein 2)
- MED13L (mediator complex subunit 13L)
- MEF2C (myocyte enhancer factor 2C)
- MYT1L (myelin transcription factor 1 like)
- NCKAP1 (NCK associated protein 1)
- NEXMIF (neurite extension and migration factor)
- NKX2-1 (NK2 homeobox 1)
- PACS2 (phosphofurin acidic cluster sorting protein 2)
- PAK1 (p21 (RAC1) activated kinase 1)
- PARD3B (par-3 family cell polarity regulator beta)
- PAX5 (paired box 5)
- PHF2 (PHD finger protein 2)
- PLAA (phospholipase A2 activating protein)
- PLXNB1 (plexin B1)
- POGZ (pogo transposable element derived with ZNF domain)
- PPM1D (protein phosphatase, Mg2+/Mn2+ dependent 1D)
- PPP2R5D (protein phosphatase 2 regulatory subunit B'delta)
- PTEN (phosphatase and tensin homolog)
- PTK7 (protein tyrosine kinase 7 (inactive))
- PTPN11 (protein tyrosine phosphatase non-receptor type 11)
- PURA (purine rich element binding protein A)
- RERE (arginine-glutamic acid dipeptide repeats)
- RIMS1 (regulating synaptic membrane exocytosis 1)
- SCN1A (sodium voltage-gated channel alpha subunit 1)
- SCN2A (sodium voltage-gated channel alpha subunit 2)
- SCN8A (sodium voltage-gated channel alpha subunit 8)
- SETBP1 (SET binding protein 1)
- SETD2 (SET domain containing 2, histone lysine methyltransferase)
- SETD5 (SET domain containing 5)
- SLC6A1 (solute carrier family 6 member 1)
- SMC1A (structural maintenance of chromosomes 1A)
- SMC3 (structural maintenance of chromosomes 3)
- SNAP25 (synaptosome associated protein 25)
- SPAST (spastin)
- SRCAP (Snf2 related CREBBP activator protein)
- SRGAP3 (SLIT-ROBO Rho GTPase activating protein 3)
- STXBP1 (syntaxin binding protein 1)
- SYNGAP1 (synaptic Ras GTPase activating protein 1)
- TANC2 (tetratricopeptide repeat, ankyrin repeat and coiled-coil containing 2)
- TBL1XR1 (TBL1X/Y related 1)
- TBR1 (T-box brain transcription factor 1)
- TCF4 (transcription factor 4)
- TCF7L2 (transcription factor 7 like 2)
- TNRC6B (trinucleotide repeat containing adaptor 6B)
- TRIO (trio Rho guanine nucleotide exchange factor)
- TRIP12 (thyroid hormone receptor interactor 12)
- WAC (WW domain containing adaptor with coiled-coil)
- WDFY3 (WD repeat and FYVE domain containing 3)
- WDR45 (WD repeat domain 45)
- ZC3H4 (zinc finger CCCH-type containing 4)
- ZNF292 (zinc finger protein 292)
